Organism: Homo sapiens
Source: ChEA3 tissue library, all tissues
Content: genes co-expressed with the factor in samples of this tissue

Co-expressed genes (300):
SP110, PARP14, DDX60L, PTPRC, TRIM22, XAF1, APOL6, GVINP1, DOCK8, ANKRD44, CFLAR, SLFN5, SAMD9, BTN3A2, RNF213, MX2, STK4, WIPF1, FYB1, HCLS1, DOCK2, RIPOR2, SMCHD1, IFI44L, IFI16,
OAS2, IRF1, SP140, CASP4, NLRC5, GBP2, ATM, BTN3A3, CD53, DTX3L, B2M, AKAP13, PRKCH, BTN3A1, MBNL1, TRANK1, HLA-E, IKZF3, APBB1IP, TNFAIP8, CYLD, LCP1, ARHGAP15, IKZF1, SYNE3,
NCKAP1L, AC013264.1, SSH2, EPSTI1, DOCK10, STAT2, PARP8, LYST, CYTIP, GBP5, GBP4, IL7R, AKNA, ALPK1, TMEM154, TRIM38, RNF149, RHOH, OAS1, LYN, TAP1, JAK3, CDC42SE1, TRAF3IP3, STAT1,
STK17B, TNFSF13B, LRRK2, RESF1, PARP9, MX1, RCSD1, JAML, CYB5R4, ARHGAP25, CLEC2D, HELB, CD48, HLA-DQA1, DDX60, SLC12A6, TLR1, MS4A1, TAGAP, CYTH1, ISG20, RASSF5, USP15, IL16, LRRFIP1,
BTG1, RIGI, KLRD1, PTPN22, SHFL, PSD4, CASP8, LCP2, SORL1, REL, LAPTM5, DGKA, DOCK11, ARHGAP30, ZDHHC4P1, AOAH, RILPL2, NIBAN1, IRF9, ETS1, CR1, XRN1, PIK3CG, SP140L, ARHGDIB,
ITK, TLR10, TET2, CIITA, RP11-38O23.4, ZNFX1, SIDT1, MEFV, ADGRE2, LY9, CLEC2B, SELL, NMI, TLR6, PTPN6, EVI2B, IFIH1, TNFSF10, STAT6, MLKL, CTSS, DENND2D, IFI44, TUT7, CMPK2,
VPS13C, PIK3CD, LY75, IL10RA, PHF11, THEMIS2, ADCY7, TCP11L2, ERAP2, GIMAP5, FGD2, SAMHD1, UTRN, TMEM71, KCNJ15, TEP1, ENTPD1, SLFN12L, PSMB9, PATL2, FNBP1, CARINH, APOL2, SPATA20P1, FAS,
GIMAP4, SAMD9L, IRF2, ITSN2, PIK3AP1, RBL2, P2RY10, NABP1, FCRL1, NIN, GMFG, DEF6, IL2RG, FGL2, ELF1, UBA7, RUNX3, ARHGAP9, CASP1, CD226, CARD8, TRAF5, MYO1G, CD37, ACAP1,
CYTH4, SLAMF6, TLR8, NR3C1, IFIT3, ARHGAP26, ATXN7, RP11-705C15.2, IL17RA, TRIM21, MR1, ITGA4, CTB-133G6.1, RAC2, SLC25A37, FCMR, CLEC7A, MAP4K1, PLEKHA2, PCSK7, SLA, SELPLG, SPG11, EMB, NCF2,
CDC42SE2, IRAK3, LNPEP, PTPRJ, EPB41, CCDC69, ITGAL, KYNU, RAB12, ERAP1, JAK2, ZC3HAV1, HLA-A, SASH3, PSTPIP1, KIAA0040, NAMPT, FLI1, DENND3, TBC1D10C, GIMAP8, FCRL5, ELK4, DOCK5, TLDC2,
NCF1B, GPR65, PARP12, PCED1B, OAS3, CCDC88B, MAP3K5, EVI2A, RASAL3, PARVG, LSP1, ZBP1, CD180, PRKCB, FCGR2C, CORO1A, PLXNC1, APOL3, GLIPR1, HLA-B, KDM7A, LILRB1, IFI35, CCNDBP1, IPCEF1,
TMC8, PTK2B, PIK3R5, MOB3A, MNDA, HECA, GBP1, STK10, TBXAS1, MCTP2, LPXN, PAX5, TXNIP, NFATC2, DAZAP2, CARD11, EIF2AK2, LRRC69, SYK, VNN2, HVCN1, AIM2, KCNJ2, GOLGA5P1, TLR2

Transcription factor: SP100 (SP100 nuclear body protein)
